# histone H4K91 ubiquitin ligase activity

Organism: Canis lupus familiaris
Source: Gene Ontology annotations
Aspect: molecular function
Evidence codes: IEA electronic annotation

Catalysis of the transfer of a ubiquitin molecule to histone 4 at the lysine-91 residue.

Genes annotated directly (1):
- DTX3L (deltex E3 ubiquitin ligase 3L): enables, IEA

Identifier: GO:0141000
Synonyms: histone H4-K91 ubiquitin ligase activity; histone ubiquitin ligase activity (H4-K91 specific)
Parent terms: is a histone H4 ubiquitin ligase activity
